Organism: Mus musculus
Source: Gene Ontology annotations
Aspect: biological process
Evidence codes: IEA electronic annotation; IMP mutant phenotype; ISO sequence orthology

Genes annotated directly (2):
- Glb1 (galactosidase, beta 1): involved in, IMP PMID:31720227; IEA; ISO
- Gns (glucosamine (N-acetyl)-6-sulfatase): involved in, ISO; IEA

GO term: keratan sulfate proteoglycan catabolic process
The chemical reactions and pathways resulting in the breakdown of keratan sulfate proteoglycans, which consist of a core protein linked to a keratan sulfate glycosaminoglycan. The keratan sulfate chain is composed of the repeating disaccharide unit beta-(1,4)-N-acetyl-D-glucosamine-beta-(1,3)-galactose, both of which can be sulfated.
Identifier: GO:0042340
Synonyms: keratan sulfate breakdown; keratan sulfate catabolism; keratan sulfate degradation; keratan sulphate catabolic process; keratan sulphate catabolism
Parent terms: is a proteoglycan catabolic process; is a keratan sulfate proteoglycan metabolic process
